Organism: Homo sapiens
Source: DisGeNET, all sources
Class: Disease or Syndrome

Score 0.3 or more (1):
NSDHL

Score below 0.1, mostly text-mined (5):
HSDL1, EBP, DHCR7, TOR1A, FDFT1

Disease: Congenital Hemidysplasia with Ichthyosiform Erythroderma and Limb Defects
UMLS: C0265267
